Relations of Homo sapiens GLI4 in curated interaction databases, through Pathway Commons

GLI4 interacts with AATF (BioGRID) [PMID 33961781]; ADNP2 (BioGRID) [PMID 33961781]; AKAP5 (BioGRID) [PMID 10939335]; BMS1 (BioGRID) [PMID 33961781]; BRIX1 (BioGRID) [PMID 33961781]; CENPB (BioGRID) [PMID 33961781]; CTCF (BioGRID) [PMID 33961781]; DAP3 (BioGRID) [PMID 33961781]; DDX24 (BioGRID) [PMID 33961781]; DHX30 (BioGRID) [PMID 33961781]; DHX57 (BioGRID) [PMID 33961781]; DKC1 (BioGRID) [PMID 33961781]; DLG4 (BioGRID) [PMID 9581762]; DUSP11 (BioGRID) [PMID 33961781]; EBNA1BP2 (BioGRID) [PMID 33961781]; EFEMP1 (BioGRID) [PMID 33961781]; FARS2 (BioGRID) [PMID 33961781]; FASTKD2 (BioGRID) [PMID 33961781]; GLI2 (IntAct) [PMID 19243221]; GLYR1 (BioGRID) [PMID 33961781]; GNL2 (BioGRID) [PMID 33961781]; GRN (IntAct) [PMID 32814053]; GTPBP4 (BioGRID) [PMID 33961781]; GZF1 (BioGRID) [PMID 33961781]; HP1BP3 (BioGRID) [PMID 33961781].
GLI4 interacts with KIF1B (IntAct) [PMID 32814053]; KLHL21 (BioGRID) [PMID 33961781]; KRI1 (BioGRID) [PMID 33961781]; KRR1 (BioGRID) [PMID 33961781]; LARP1B (BioGRID) [PMID 33961781]; LRP1B (BioGRID) [PMID 33961781]; LRP2 (BioGRID) [PMID 33961781]; LTBP2 (BioGRID) [PMID 33961781]; MRPL1 (BioGRID) [PMID 33961781]; MRPL45 (BioGRID) [PMID 33961781]; MRPL50 (BioGRID) [PMID 33961781]; MRPL52 (BioGRID) [PMID 33961781]; MRPL57 (BioGRID) [PMID 33961781]; MRPL9 (BioGRID) [PMID 33961781]; MRPS10 (BioGRID) [PMID 33961781]; MRPS11 (BioGRID) [PMID 33961781]; MRPS18B (BioGRID) [PMID 33961781]; MRPS2 (BioGRID) [PMID 33961781]; MRPS22 (BioGRID) [PMID 33961781]; MRPS24 (BioGRID) [PMID 33961781]; MRPS26 (BioGRID) [PMID 33961781]; MRPS28 (BioGRID) [PMID 33961781]; MRPS30 (BioGRID) [PMID 33961781]; MRPS31 (BioGRID) [PMID 33961781]; MRPS33 (BioGRID) [PMID 33961781].
GLI4 interacts with MRPS34 (BioGRID) [PMID 33961781]; MRPS35 (BioGRID) [PMID 33961781]; MRPS5 (BioGRID) [PMID 33961781]; MRPS7 (BioGRID) [PMID 33961781]; MRPS9 (BioGRID) [PMID 33961781]; MTCL1 (BioGRID) [PMID 33961781]; MTCL2 (BioGRID) [PMID 33961781]; MTERF3 (BioGRID) [PMID 33961781]; MTMR4 (BioGRID) [PMID 33961781]; NAT10 (BioGRID) [PMID 33961781]; NGDN (BioGRID) [PMID 33961781]; NGRN (BioGRID) [PMID 33961781]; NMNAT1 (BioGRID) [PMID 33961781]; NOA1 (BioGRID) [PMID 33961781]; NOC3L (BioGRID) [PMID 33961781]; NOL10 (BioGRID) [PMID 33961781]; NOP9 (BioGRID) [PMID 33961781]; NOTCH2 (BioGRID) [PMID 33961781]; POP1 (BioGRID) [PMID 33961781]; PRDM10 (BioGRID) [PMID 33961781]; PRDM15 (BioGRID) [PMID 33961781]; PTCD1 (BioGRID) [PMID 33961781]; PUM3 (BioGRID) [PMID 33961781]; RBM19 (BioGRID) [PMID 33961781]; RETN (IntAct/BioGRID) [PMID 28514442, 33961781].
GLI4 interacts with RNF4 (BioGRID) [PMID 29180619]; RNF41 (BioGRID) [PMID 33961781]; RPF1 (BioGRID) [PMID 33961781]; RPL15 (BioGRID) [PMID 33961781]; RPL17 (BioGRID) [PMID 33961781]; RPL26L1 (BioGRID) [PMID 33961781]; RPL3 (BioGRID) [PMID 33961781]; RPS10 (BioGRID) [PMID 33961781]; RPS15 (BioGRID) [PMID 33961781]; RPS16 (BioGRID) [PMID 33961781]; RPS2 (BioGRID) [PMID 33961781]; RPS26P11 (BioGRID) [PMID 33961781]; RRS1 (BioGRID) [PMID 33961781]; RSL1D1 (BioGRID) [PMID 33961781]; SATB2 (BioGRID) [PMID 33961781]; SLIT2 (BioGRID) [PMID 33961781]; SORL1 (BioGRID) [PMID 33961781]; SPRED1 (IntAct) [PMID 32814053]; SRSF12 (BioGRID) [PMID 33961781]; STAU1 (BioGRID) [PMID 33961781]; TENT4B (BioGRID) [PMID 33961781]; THAP12 (BioGRID) [PMID 33961781]; TRIM27 (BioGRID) [PMID 33961781]; TRIM55 (IntAct/BioGRID) [PMID 31391242]; TRIM63 (IntAct/BioGRID) [PMID 31391242].
GLI4 interacts with TSPYL2 (BioGRID) [PMID 33961781]; VTN (IntAct/BioGRID) [PMID 28514442, 33961781]; WFS1 (IntAct) [PMID 32814053]; YBX1 (BioGRID) [PMID 33961781]; YTHDC2 (BioGRID) [PMID 33961781]; ZBTB11 (BioGRID) [PMID 33961781]; ZBTB24 (BioGRID) [PMID 33961781]; ZC3H10 (BioGRID) [PMID 33961781]; ZC3HAV1 (BioGRID) [PMID 33961781]; ZCRB1 (BioGRID) [PMID 33961781]; ZKSCAN2 (BioGRID) [PMID 33961781]; ZKSCAN8 (BioGRID) [PMID 33961781]; ZMYM1 (BioGRID) [PMID 33961781]; ZNF107 (BioGRID) [PMID 33961781]; ZNF121 (BioGRID) [PMID 33961781]; ZNF184 (BioGRID) [PMID 33961781]; ZNF189 (BioGRID) [PMID 33961781]; ZNF22 (BioGRID) [PMID 33961781]; ZNF316 (BioGRID) [PMID 33961781]; ZNF317 (BioGRID) [PMID 33961781]; ZNF335 (BioGRID) [PMID 33961781]; ZNF397 (BioGRID) [PMID 33961781]; ZNF445 (BioGRID) [PMID 33961781]; ZNF512 (BioGRID) [PMID 33961781]; ZNF574 (BioGRID) [PMID 33961781].
GLI4 interacts with ZNF696 (BioGRID) [PMID 33961781]; ZNF770 (BioGRID) [PMID 33961781]; ZNF777 (BioGRID) [PMID 33961781]; ZNF791 (BioGRID) [PMID 33961781]; ZNF845 (BioGRID) [PMID 33961781]; ZSCAN25 (BioGRID) [PMID 33961781].